Organism: Mus musculus
Source: Mouse Genome Informatics, Mammalian Phenotype annotations of single-gene genotypes

Genes whose perturbation gives this phenotype (1):
- Hoxb1 (homeobox B1): Hoxb1<tm1Mrc>/Hoxb1<tm1Mrc> PMID:8898234; Hoxb1<tm2Mrc>/Hoxb1<tm2Mrc> PMID:8898234

Phenotype: abnormal buccinator muscle morphology
any structural anomaly of the thin quadrilateral muscle occupying the interval between the maxilla and the mandible at the side of the face that forms the anterior part of the cheek or the lateral wall of the oral cavity; it compresses the cheeks against the teeth and is used in acts such as blowing; it is an assistant muscle of mastication and in neonates it is used to suckle
Identifier: MP:0030151
Parent terms: is a abnormal facial muscle morphology; is a abnormal cheek morphology
